Organism: Homo sapiens
Source: Enrichr library Rare Diseases AutoRIF ARCHS4 Predictions
Set type: genes associated with a disease
Resource: https://amp.pharm.mssm.edu/geneshot/

Genes (200):
ABAT ABL1 ABR ACAP3 ACTN1 ADCYAP1R1 ADD1 ADGRB2 ADGRL1 AFF4 AGAP1 AGAP3 AHCYL1 ALDH4A1 ANKRD52 AP2B1 AP3D1 APP AQP4 ARHGAP21 ARHGAP35 ARHGEF10L ARHGEF11 ARHGEF12 ARHGEF17
ARHGEF25 ARHGEF40 ASPNAT ATN1 ATP1B2 ATP2A2 ATP9A ATRN B4GALT5 BACE1 BCAR1 BCL2L2 BMPR2 BRPF3 BTBD2 C4A CACNG7 CADM4 CALM3 CD276 CD81 CDC42BPB CHMP4B CIC CKAP4
CLIP2 CSPG5 CTIF CTNNA1 CTNND1 CYFIP1 DAAM2 DAB2IP DAG1 DCLK2 DCTN1 DENND5A DLG4 DNAJC5 DOCK1 DOCK4 DVL3 DYNC1H1 DYNC1LI2 DYNLL2 EPB41L1 EPB41L2 EXT1 FADS2 FAM168A
FAM168B FMNL2 GABBR1 GDI1 GLUD1 GNAS GNB1 GPC1 GPR107 GPRC5B GPSM1 H6PD HCFC1 HDLBP HECTD4 HIPK2 HNRNPUL2 HS6ST1 HTRA1 HTT HUWE1 KCNJ10 KHSRP KIF1A KIF1B
LARP1 LLGL1 LRIG1 LRP1 LRP4 LRRC4B MAOB MAP4 MAP4K4 MAPK8IP1 MEGF8 MLLT1 MPRIP MRAS MTCL2 MTSS2 MXRA7 NACC2 NAV2 NCKAP1 NCOR2 NCS1 NDRG2 NDST1 NEO1
NFE2L1 NFIC NFIX NID1 NLGN2 NOMO1 OBSL1 OLFM2 PAFAH1B1 PCDHGC3 PIP5K1C PKD1 PLCG1 PLEKHM2 PPP1R26 PPP3R1 PRR12 PRRC2A PRRC2B PTMS PTPN11 PTPRS QKI RAD23B RCOR2
RGMA RP5-1187M17.10 RTN4 SASH1 SCAF1 SCARA3 SDC3 SELENON SH3PXD2B SH3RF3 SHC2 SIRPA SKI SLC25A18 SLC25A23 SLC39A14 SLCO2B1 SORT1 SPTAN1 SPTBN1 SRCAP SREBF2 STMN3 SYNGAP1 TAOK2
TEAD1 TFE3 THRA TIMP2 TJP1 TJP2 TLN2 TNPO2 TNS3 TRIO TRRAP TTYH3 UBR4 WASF3 WDFY3 WNK1 YLPM1 YWHAG ZC3H7B ZCCHC14 ZCCHC24 ZFP91 ZHX3 ZMIZ1 ZNF358

Gene set: Hypothalamic hamartomas
